Cell type: Meningeal cells, Cerebella
Species: Mus musculus
Database: singleCellBase
Papers: A Single-Cell Transcriptional Atlas of the Developing Murine Cerebellum
Tissue: Cerebella

Markers, PMID 30220501 (1):
- Foxc1 (forkhead box C1)
